# thrombophilia due to thrombomodulin defect

Organism: Mus musculus
Source: Alliance of Genome Resources disease annotations
Evidence codes: IEA electronic annotation

A thrombophilia characterized by increased risk of developing arterial but not venous thrombosis that has material basis in mutation in the THBD gene on chromosome 20p11.21.

Associated genes (1):
- Thbd (thrombomodulin): implicated via orthology, IEA based on THBD (Hsa)

Identifier: DOID:0111908
Synonyms: THBD-related bleeding disorder; THBD-related coagulopathy; THPH12; thrombomodulin-related bleeding disorder; thrombomodulin-related coagulopathy
Parent terms: is a autosomal genetic disease; is a thrombophilia
